GO term: dGMP metabolic process
Species: Sus scrofa
Database: Gene Ontology annotations
Description: The chemical reactions and pathways involving dGMP, deoxyguanosine monophosphate (2'-deoxyguanosine 5'-phosphate).
Identifier: GO:0046054
Synonyms: dGMP metabolism
Parent terms: is a purine deoxyribonucleotide metabolic process; is a purine deoxyribonucleoside monophosphate metabolic process
Child terms with annotated genes: dGMP catabolic process (6)
Aspect: biological process
Evidence codes: IEA electronic annotation

Genes annotated directly (2):
- NT5DC4 (5'-nucleotidase domain containing 4): involved in, IEA
- NT5C2 (5'-nucleotidase, cytosolic II): involved in, IEA

Further genes annotated to more specific terms (6):
GDA, NT5C, NT5C1A, NT5M, URAD, XDH
